Organism: Mus musculus
Source: MSigDB 2026.2.Mm, GO biological process

Members (79):
- Akt1 (Akt serine/threonine kinase 1)
- Atp6ap1 (ATPase, H+ transporting, lysosomal accessory protein 1)
- Atp6v0c (ATPase, H+ transporting, lysosomal V0 subunit C)
- Atp6v0d1 (ATPase, H+ transporting, lysosomal V0 subunit D1)
- Atp6v1a (ATPase, H+ transporting, lysosomal V1 subunit A)
- Atp6v1d (ATPase, H+ transporting, lysosomal V1 subunit D)
- Atp6v1e1 (ATPase, H+ transporting, lysosomal V1 subunit E1)
- Atxn3 (ataxin 3)
- Castor1 (cytosolic arginine sensor for mTORC1 subunit 1)
- Clec16a (C-type lectin domain family 16, member A)
- Csnk1a1 (casein kinase 1, alpha 1)
- Ctns (cystinosis, nephropathic)
- Cul3 (cullin 3)
- Depdc5 (DEP domain containing 5)
- Ep300 (E1A binding protein p300)
- Flcn (folliculin)
- Fnip1 (folliculin interacting protein 1)
- Fnip2 (folliculin interacting protein 2)
- Foxp1 (forkhead box P1)
- Gpr137 (G protein-coupled receptor 137)
- Gpr137b (G protein-coupled receptor 137B)
- Gpr137c (G protein-coupled receptor 137C)
- Gpr155 (G protein-coupled receptor 155)
- Klhl22 (kelch-like 22)
- Lamtor1 (late endosomal/lysosomal adaptor, MAPK and MTOR activator 1)
- Lamtor2 (late endosomal/lysosomal adaptor, MAPK and MTOR activator 2)
- Lamtor3 (late endosomal/lysosomal adaptor, MAPK and MTOR activator 3)
- Lamtor4 (late endosomal/lysosomal adaptor, MAPK and MTOR activator 4)
- Lamtor5 (late endosomal/lysosomal adaptor, MAPK and MTOR activator 5)
- Lars1 (leucyl-tRNA synthetase 1)
- Mat2a (methionine adenosyltransferase 2A)
- Mios (meiosis regulator for oocyte development)
- Mtor (mechanistic target of rapamycin kinase)
- Nlk (nemo like kinase)
- Nmt1 (N-myristoyltransferase 1)
- Nprl2 (NPR2 like, GATOR1 complex subunit)
- Ogt (O-linked N-acetylglucosamine (GlcNAc) transferase (UDP-N-acetylglucosamine:polypeptide-N-acetylglucosaminyl transferase))
- Otub1 (OTU domain, ubiquitin aldehyde binding 1)
- Otud5 (OTU domain containing 5)
- Peli1 (pellino 1)
- Pih1d1 (PIH1 domain containing 1)
- Pim1 (Pim1, proto-oncogene, serine/threonine kinase)
- Pip4p1 (phosphatidylinositol-4,5-bisphosphate 4-phosphatase 1)
- Prkaa1 (protein kinase, AMP-activated, alpha 1 catalytic subunit)
- Prkaa2 (protein kinase, AMP-activated, alpha 2 catalytic subunit)
- Prmt1 (protein arginine N-methyltransferase 1)
- Rbx1 (ring-box 1)
- Rheb (Ras homolog enriched in brain)
- Rhebl1 (Ras homolog enriched in brain like 1)
- Rnf152 (ring finger protein 152)
- Rnf167 (ring finger protein 167)
- Rps6kb1 (ribosomal protein S6 kinase B1)
- Rptor (regulatory associated protein of MTOR, complex 1)
- Rraga (Ras-related GTP binding A)
- Rragb (Ras-related GTP binding B)
- Rragc (Ras-related GTP binding C)
- Rragd (Ras-related GTP binding D)
- Samtor (S-adenosylmethionine sensor upstream of mTORC1)
- Sec13 (SEC13 homolog, nuclear pore and COPII coat complex component)
- Seh1l (SEH1-like (S. cerevisiae)
- Sesn2 (sestrin 2)
- Shq1 (SHQ1 homolog (S. cerevisiae))
- Sik3 (SIK family kinase 3)
- Slc38a9 (solute carrier family 38, member 9)
- Src (src proto-oncogene, non-receptor tyrosine kinase)
- Srms (src-related kinase lacking C-terminal regulatory tyrosine and N-terminal myristylation sites)
- Stambpl1 (STAM binding protein like 1)
- Syk (spleen tyrosine kinase)
- Tbk1 (TANK-binding kinase 1)
- Tsc1 (TSC complex subunit 1)
- Tsc2 (TSC complex subunit 2)
- Ube3a (ubiquitin protein ligase E3A)
- Usp32 (ubiquitin specific peptidase 32)
- Usp4 (ubiquitin specific peptidase 4)
- Wac (WW domain containing adaptor with coiled-coil)
- Wdr24 (WD repeat domain 24)
- Wdr59 (WD repeat domain 59)
- Ywhag (tyrosine 3-monooxygenase/tryptophan 5-monooxygenase activation protein, gamma polypeptide)
- Zdhhc3 (zinc finger, DHHC domain containing 3)

Set: GOBP_POSITIVE_REGULATION_OF_TORC1_SIGNALING
positive regulation of TORC1 signaling
Exact source: GO:1904263
